Organism: Mus musculus
Source: Mouse Genome Informatics, Mammalian Phenotype annotations of single-gene genotypes

Genes whose perturbation gives this phenotype (5):
- Tmsb4x (thymosin, beta 4, X chromosome): Tmsb4x<tm1Prri>/Tmsb4x<tm1Prri> PMID:22723298
- Vegfa (vascular endothelial growth factor A): Vegfa<tm1Pec>/Vegfa<tm1Pec> PMID:11827992; Vegfa<tm4Pec>/Vegfa<tm4Pec> PMID:11827992
- Ldlr (low density lipoprotein receptor): Ldlr<tm1Her>/Ldlr<tm1Her> PMID:16835442
- Cacna1h (calcium channel, voltage-dependent, T type, alpha 1H subunit): Cacna1h<tm1Kcam>/Cacna1h<tm1Kcam> PMID:14631046
- Lep (leptin): Lep<ob>/Lep<ob> PMID:19502550

Phenotype: abnormal arteriole morphology
any structural anomaly of the small diameter vessels that branch from the arteries and lead to the capillaries
Identifier: MP:0004112
Parent terms: is a abnormal blood vessel morphology
